Disease: intellectual developmental disorder, autosomal recessive 37
Species: Homo sapiens
Database: GenCC gene-disease validity submissions
Identifier: MONDO:0014210

Genes (1):
- ANK3 (ankyrin 3): limited (autosomal recessive, Ambry Genetics); strong (autosomal recessive, Labcorp Genetics (formerly Invitae)) PMID:23390136 PMID:26539891; supportive (autosomal recessive, Orphanet) PMID:23390136
